amino acid metabolic process
Escherichia coli K-12, Gene Ontology annotations

The chemical reactions and pathways involving amino acids, carboxylic acids containing one or more amino groups.

Identifier: GO:0006520
Synonyms: cellular amino acid metabolic process; cellular amino acid metabolism
Parent terms: is a primary metabolic process
Child terms with annotated genes: arginine metabolic process (26); aspartate metabolic process (8); glutamate metabolic process (8); amino acid biosynthetic process (112); amino acid catabolic process (62); aromatic amino acid metabolic process (35); branched-chain amino acid metabolic process (21); amino acid activation (26); proteinogenic amino acid metabolic process (161); non-proteinogenic amino acid metabolic process (29)
Aspect: biological process
Evidence codes: IEA electronic annotation

Genes annotated directly: involved in, IEA (29):
- ygeW (putative carbamoyltransferase YgeW)
- thrC (threonine synthase)
- argI (ornithine carbamoyltransferase ArgI)
- gdhA (glutamate dehydrogenase)
- astC (succinylornithine transaminase)
- metL (fused aspartate kinase/homoserine dehydrogenase 2)
- ansB (L-asparaginase 2)
- argF (ornithine carbamoyltransferase ArgF)
- cadA (lysine decarboxylase 1)
- eutB (ethanolamine ammonia-lyase subunit alpha)
- pyrB (aspartate carbamoyltransferase catalytic subunit)
- yhfS (putative aminotransferase YhfS)
- ilvA (threonine deaminase)
- ltaE (low-specificity L-threonine aldolase)
- tnaA (tryptophanase)
- speC (constitutive ornithine decarboxylase)
- tyrB (tyrosine aminotransferase)
- ldcC (lysine decarboxylase 2)
- thrA (fused aspartate kinase/homoserine dehydrogenase 1)
- speF (inducible ornithine decarboxylase)
- ansA (L-asparaginase 1)
- metC (cystathionine beta-lyase/L-cysteine desulfhydrase/alanine racemase)
- argD (N-acetylornithine aminotransferase/N-succinyldiaminopimelate aminotransferase)
- asd (aspartate-semialdehyde dehydrogenase)
- tdcB (catabolic threonine dehydratase)
- eutC (ethanolamine ammonia-lyase subunit beta)
- dsdA (D-serine ammonia-lyase)
- adiA (arginine decarboxylase, degradative)
- aspC (aspartate aminotransferase)

Further genes annotated to more specific terms (197):
alaA alaC alaS aldA AllK alr argA argB argC argE argG argH argR argS aroA aroB aroC aroE aroF aroG aroH aroL asnA asnB asnS
aspA aspS astA astB astD astE avtA carA carB cbl csdA cysB cysE cysI cysJ cysK cysM cysS cysZ cyuA cyuP dadA dadX dapA dapB
dapD dapE dapF decR dgoD dtd entF epmA feaB gabD gabP gabT gadA gadB gcl gcvH gcvP gcvT ggt glaH glnA glnS glsA glsB gltB
gltD gltX gluQ glyA glyQ glyS gudX hinT hisA hisB hisC hisD hisF hisG hisH hisI hisL hisS ileS ilvB ilvC ilvD ilvE ilvH ilvI
ilvL ilvM ilvN iscS iscU ivbL kbl leuA leuB leuC leuD leuL leuS lgoD lhgD lpd lysA lysC lysR lysS lysU metA metB metE metF
metG metH metJ metK mhpE mmuM mtn nadA nadB nadC nadD nadE pabA pabB pabC panD patA patD pheA pheS pheT proA proB proC proS
purF purL putA puuA puuE rhmD rspA sad sdaA sdaB selA selD serA serB serC serS speA sufS tdcD tdcF tdcG tdh thiI thrB thrL
thrS trpA trpB trpC trpD trpE trpS tusA tynA tyrA tyrS usg valS wcaB yahI ybiB ycjG yfcF ygeY yggP yibF yqeA
